Organism: Homo sapiens
Source: Probes & Drugs

Targets (8):
- MAPT (microtubule associated protein tau): biochemical pActivity 4.95
- NFKB1 (nuclear factor kappa B subunit 1): biochemical pActivity 5.29
- NFKB2 (nuclear factor kappa B subunit 2): biochemical pActivity 5.29
- NPC1 (NPC intracellular cholesterol transporter 1): biochemical pActivity 5.55
- RAB9A (RAB9A, member RAS oncogene family): biochemical pActivity 5.6
- RELA (RELA proto-oncogene, NF-kB subunit): biochemical pActivity 5.29
- RORC (RAR related orphan receptor C): biochemical pActivity 4.85
- SMN1 (survival of motor neuron 1, telomeric): biochemical pActivity 4.95

Compound: ML011 Analog
